Gene list: S1 domain
Species: Homo sapiens
Database: Enrichr library InterPro Domains 2019
Set type: genes whose proteins contain a domain or belong to a family
Resource: https://www.ebi.ac.uk/interpro/

Genes (9):
DHX8 EIF2S1 PDCD11 PNPT1 POLR2G SRBD1 SUPT6H TTC14 ZCCHC17
